Organism: Caenorhabditis elegans
Source: WormEnrichr library Phenotypes WormBase 2018
Set type: genes associated with a phenotype

Genes (14):
- daf-25 (Dauer abnormal formation protein 25)
- egl-4 (cGMP-dependent protein kinase;cGMP-dependent protein kinase egl-4)
- grk-2 (G protein-coupled receptor kinase 2)
- nrf-5 (Nose resistant to fluoxetine protein 5)
- nsy-1 (Mitogen-activated protein kinase kinase kinase nsy-1;mitogen-activated protein kinase kinase kinase)
- ocr-2 (Ion transport domain-containing protein)
- odr-10 (Serpentine receptor class r-10)
- odr-3 (Guanine nucleotide-binding protein alpha-17 subunit)
- odr-4 (Odorant response abnormal protein 4)
- odr-6
- odr-7 (Nuclear hormone receptor family member odr-7)
- osm-5 (Intraflagellar transport protein 88 homolog)
- osm-9 (Ion transport domain-containing protein)
- W02B3.8 (ncRNA)

Gene list: diacetyl chemotaxis defective WBPhenotype:0000303
